GO term: protein localization to membrane
Species: Candida albicans SC5314
Database: Gene Ontology annotations
Description: A process in which a protein is transported to, or maintained in, a specific location in a membrane.
Identifier: GO:0072657
Synonyms: protein localisation in membrane; protein localization in membrane
Parent terms: is a intracellular protein localization; is a localization within membrane
Child terms with annotated genes: protein localization to nuclear inner membrane (2); protein import into peroxisome membrane (2); protein localization to plasma membrane (20); protein localization to prospore membrane (1); protein localization to vacuolar membrane (1)
Aspect: biological process
Evidence codes: IBA biological aspect of ancestor

Genes annotated directly (3):
- CAALFM_CR01260WA (uncharacterized protein): involved in, IBA
- EMP70 (Emp70p): involved in, IBA
- NMT1 (glycylpeptide N-tetradecanoyltransferase): involved in, IBA

Further genes annotated to more specific terms (26):
- SFH5 (Sfh5p)
- VPS35 (retromer subunit)
- SYS1 (Sys1p)
- ENT3 (Ent3p)
- APM1 (Apm1p)
- APL4 (Apl4p)
- CAALFM_C604440CA (uncharacterized protein)
- GEA2 (Arf family guanine nucleotide exchange factor)
- BUD7 (exomer complex subunit)
- NCE102 (Nce102p)
- CAALFM_C105660CA (uncharacterized protein)
- PIKALPHA
- CAALFM_CR02610CA (FG-nucleoporin)
- APL2 (Apl2p)
- ARL3 (Arf family GTPase)
- SEC18 (AAA family ATPase)
- VAC7 (Vac7p)
- PIKA (1-phosphatidylinositol 4-kinase)
- CAALFM_C202000WA (uncharacterized protein)
- PEX3 (Pex3p)
- RAS1 (Ras family GTPase)
- RGD1 (Rgd1p)
- CAALFM_CR05310WA (uncharacterized protein)
- EFR3
- GGA2 (phosphatidylinositol 4-phosphate-binding protein)
- PEX19 (Pex19p)
